# increased protein localization to chromatin at protein coding gene

Organism: Schizosaccharomyces pombe
Source: PomBase single-locus phenotype annotations

A cell phenotype observed in the vegetative growth phase of the life cycle in which the localization of a protein to chromatin at one or more protein-coding genes is increased.

Genes whose perturbation gives this phenotype (4):
- top1 (DNA topoisomerase I): top1delta (deletion, Chromatin immunoprecipitation experiment) PMID:37956308
- htb1 (histone H2B Htb1): htb1-G52D (amino_acid_mutation, Not assayed or wild type, Chromatin immunoprecipitation experiment) PMID:38718864
- rpb1 (DNA-directed RNA polymerase II subunit Rpb1): rpb1-N494D (amino_acid_mutation, Not assayed or wild type, Chromatin immunoprecipitation experiment) PMID:32499400
- set1 (histone H3-K4 methyltransferase Set1): set1-SET (fusion_or_chimera, Not assayed or wild type, Chromatin immunoprecipitation experiment) PMID:25356590

Identifier: FYPO:0004066
Synonyms: increased protein localisation to chromatin at protein coding gene; increased protein localization to chromatin at protein-coding gene during vegetative growth
Parent terms: is a increased protein localization to chromatin during vegetative growth
